Organism: Homo sapiens
Source: Harmonizome dataset GEO Signatures of Differentially Expressed Genes for Diseases
Set type: disease perturbation
Association: gene-disease associations by differential expression of gene following disease perturbation
Measurement: gene expression by microarray

Increased expression (300):
SNRPC, AK4, ZC3H3, HAX1, ARHGAP28, SFSWAP, AURKA, C22orf31, PSMB2, CDK2, GTPBP10, RACGAP1, PRIM2, MRPL9, U2AF2, BCAS3, SH3GL1, CENPA, TIMM10, MRPL15, SMARCB1, RND2, TIMM17B, CCDC85A, NCAPH,
POLR1G, TTLL12, RNF5, LOC440434, TPI1, TRAP1, SPC25, PRPF31, RARG, POLR2I, VGF, REST, PIMREG, CDCA8, ZNF207, WDR74, LEF1, PQBP1, CYC1, KIFC1, PDF, CNPY2, KRT20, RUNX1, INHBC,
TGFA, COPE, B9D1, NIT2, STMN1, SPOCK3, CSTF1, CCT3, CENPO, MUC8, FAM162A, GRM7, A4GALT, LOC441528, SERPINB5, UTP25, RPL18, H2AC16, SEMA3D, UMPS, PDE1B, TSPAN5, PARP2, RPP30, KDM5B,
RPL24, TXN2, EIF3D, CARTPT, CHTOP, RFWD3, ABCC10, NUP37, IGSF3, SIRT5, RPS15A, GPN1, PRR5, ITGB4, ITGB8, ERGIC3, TRIM15, NUP50, H2AC15, TSEN34, AURKB, NDUFB4, PGK1, PPIL2, SLC4A10,
SNRPA, EPHA1, SHOX2, PSMC4, DDT, AURKAIP1, FZR1, PTCH1, MRPL11, MYBPC2, LIG3, POLG, MIF, NOP16, CCDC28B, KIAA0087, H4C2, CNP, MCHR1, TSHR, TRIM17, ZNF174, NUP155, WRAP73, UQCRH,
PDCD2, HMGB3P1, NF2, TAF6L, SLC37A2, MKI67, ABI2, PHF24, DENND6B, DCTN2, CENPM, SMG9, CHPF2, ZWILCH, METTL1, PEX10, ZFP64, DHX34, SEMG2, PRMT2IP, IFNA2, NOLC1, RAE1, AP4E1, RPLP0,
WDR35, INTS1, TAF1A, AGBL5, VDAC2, MBD1, GFUS, SMOX, GFER, NCAPH2, PAX6, PDIA4, DTX3, AMH, CYP7A1, GPR87, KCTD15, EFNB1, NOC2L, EIPR1, CALCA, INSR, F9, PPP4C, RPL41,
TUBB, ADRM1, BUB1, CCNB1, MARK4, NRXN2, GTPBP3, NPM3, CCT5, COX6B1, STARD5, RPL37, IMP4, ADAMTS7, ULBP1, ETNK2, GSK3A, UNC93A, TDP1, ACVR2A, MYF6, CIB2, CDC45, FNTB, SNRPG,
GFRA4, HTRA2, H1-5, POU1F1, DPH5, TCP11L1, CHEK1, ELAC2, ZNF771, SYNJ2, NIF3L1, LOC389906, SRY, SYT1, SFN, PSMD7, HOMER3, PPIH, SSX1, ITPA, PTTG1, EBF2, ZNF212, DIPK1A, MRPS18B,
INAVA, CLPTM1, MDH2, PLK1, PIP5K1A, MSTN, ALDH3B2, RPS17, UBAP2L, MYCBP, FGF17, EXOSC4, POLR3G, ELANE, EHMT2, TFAP2A, SRCAP, DDX47, DRD4, PSMB1, KIF4A, NXPH4, HSD17B10, SCN8A, SPIB,
CACNB3, FER1L4, HSPBP1, TFG, SMARCA4, UBE2NL, PPP2R5D, FERMT1, BCL7C, KCNC4, DDI2, CDT1, CDC6, IGHG1, ATP6V1B1, PCNAP3, TP63, NCAPG, OR2F1, PMPCA, NHP2, STIL, KLHL5, PTBP1, GINS3,
GMPS, RANBP1, FLAD1, TIPIN, SLC39A9, SCYL2, DNAAF5, CHAF1B, POU5F1P4, OR2W1, DHRS11, NR2C2, TTPAL, LRRC41, TNFSF11, AKT2, ESPN, CCDC121, NDUFS2, CRHR1, GAPDH, PIAS2, EIF4E2, GRIK2, SSX3

Decreased expression (300):
ANKRD1, ARRB1, EVI5, ID2B, SLC25A24, DAPK1, ATP10A, TMOD1, GLS, SYNPO2L, MTM1, TRIM58, AKAP7, AGTPBP1, ARHGAP6, ARID4A, F2RL3, TNNC1, PF4V1, SEMA3E, CORO2B, PDE3B, DPEP2, ZNF33B, NEK1,
OTULINL, FCGRT, MCL1, MINDY2, VAMP8, KCNAB1, GPD1L, HSDL2, ATP1A2, GPD1, VPS13B, GRK5, KLHL18, TNS1, TRPV2, STX2, FBXL15, MADD, ARAP1, UNC93B1, PIAS1, TBC1D4, DAPK2, STXBP6, CASQ2,
SLC14A1, LONRF3, GATA2, NCOR1, ABR, LOC1720, QTGAL, GRK3, TACC1, AOX1, GABARAP, GP5, RBM26, SASH1, INPP5K, ZNF204P, PDE4D, C2CD2L, CYP2F1, TBCD, AAMDC, VEGFD, SLC5A12, HECTD3, BLZF1,
ZNF44, RETREG1, SULT1A2, DDX46, RASSF3, ITPR2, SLC25A31, TMEM35A, TMEM53, NFX1, ZZEF1, HEMK1, ACACB, ARHGAP10, A2M, B3GNT1, WFDC1, FOXF1, DOCK9, ARHGAP29, ZKSCAN5, IQSEC1, MTRF1L, ARHGEF17, XPC,
LIMCH1, COLQ, ESRRG, APC, AFF1, MAP4, NABP1, TPK1, ST8SIA5, PTPRB, SCN1A, DLC1, TRPC2, PRPH2, ENTREP1, PTPRM, FRMD4B, RAB4B, EMSY, MKRN3, PDS5B, EYA1, SMAD6, HAGH, SENP7,
IPCEF1, MMP24, ICAM1, POLR2L, TRIP4, DNMT3L, ZNF529, APBB1, TMEM100, CAT, ZNF674, AGER, SCN11A, LPIN2, GPHB5, DNAJC8, CNKSR2, CD244, SACM1L, PNPLA2, ANO3, PLCE1, RFX5, ERG, PDE5A,
STOX1, SORBS1, KDM6B, ADGRB3, USP32, TCF21, MBIP, CAB39, KBTBD11, ANGPTL7, HS1BP3, TEK, NPY1R, PHKB, BLTP1, GIN1, FUT4, BMP2K, COBL, ELMO2, NFATC3, RNH1, FGF8, TCTA, EZH1,
TGFB2, CYP3A7, EPHA3, CFTR, SLC25A38, PTGER4, GVINP1, PDE8A, ATP6V0A1, PCYT2, PDE8B, SLC4A4, BPESC1, OR12D2, DPY19L2P2, GPR17, ABCC4, TSC1, TBC1D2B, SLC19A1, DOCK10, FAM66D, QKI, RHOB, SLC1A1,
BCAP29, RPL23AP22, STOM, SYNJ1, DCT, TCAF1, RDH11, STAC, B3GALT2, LAT2, PRKCA, OR7E156P, CTDSPL, ADH1B, RFPL1, DIXDC1, CTSO, PTPN22, SELP, DIRAS3, CRY2, RAPGEF2, RNF185, CEP170, VPS13A,
CTSD, TSPAN15, GATA6, ETV1, TBC1D1, VCL, TTR, KIF5C, ZPBP, POU2F3, HYAL2, AGBL3, TLL1, ITGB1, SETD3, PCDHA2, ALDH2, LINC00472, DCUN1D2, DMP1, PKNOX2, THSD1, IL7, SNX5, C8A,
EPB41L1, LILRA1, PBRM1, RAB11FIP2, FRY, CD302, OR11A1, TRIM3, SPAG9, ACR, KANK1, ZMYND11, ITSN1, AZI2, MATCAP2, MAP7D3, SLC37A1, ADGRF5, TAOK2, ARHGAP24, ENG, SERTAD3, BLVRA, SESN1, SECISBP2L,
KCTD7, COL4A3, LRRN3, EIF4EBP2, LDB2, FLVCR2, PTPN21, PDS5A, RAB11FIP3, STX3, FBXO38, DECR1, SEPTIN11, CSGALNACT2, DRD2, ARHGEF15, HBBP1, ADGRG6, CAMTA2, BLTP3B, MLLT3, GIPC3, TRMO, SAMD4A, FNBP1

Gene set: Squamous cell carcinoma of lung_Lung Tissue_GSE3268
Study: GSE3268
Link: http://www.ncbi.nlm.nih.gov/geo/query/acc.cgi?acc=GSE3268
